Organism: Caenorhabditis elegans
Source: WormBase phenotype annotations

Genes whose perturbation gives this phenotype (6):
- che-12 (Crescerin-like protein che-12): (allele) WBPaper00060234
- F20C5.11 (uncharacterized protein): (allele) WB:WBVar00249372
- klp-11 (Kinesin-like protein): (allele) WB:WBVar00249372
- mksr-2 (B9 domain-containing protein 2): (allele) WBPaper00060708
- osm-1 (Intraflagellar transport protein osm-1): (allele) WB:WBVar00095128
- osm-5 (Intraflagellar transport protein 88 homolog): (allele) WB:WBVar00095130

Phenotype: cilia mislocalized
Animals exhibit variations in the placement of the microtuble-based dendritic projections in relation to the sensillum neuron, from that observed in control animals.
Identifier: WBPhenotype:0000881
Parent terms: is a ciliated neuron morphology variant
